Organism: Homo sapiens
Source: Enrichr library GeDiPNet 2023
Set type: genes associated with a disease
Resource: http://gedipnet.bicnirrh.res.in/

Genes (9):
CERS1, CRELD1, GDF1, ZIC3, LEFTY2, ACVR2B, NODAL, MMP21, CRIPTO

Gene set: Heterotaxia
